Organism: Arabidopsis thaliana
Source: miEAA, miRBase Cluster precursor

microRNAs (2):
- ath-MIR5019
- ath-MIR5639

microRNA set: chr2 10356782 10403370
